Organism: Homo sapiens
Source: Enrichr library GO Biological Process 2026
Set type: genes annotated to a Gene Ontology biological process
Resource: http://www.geneontology.org/

Genes (62):
ABL1, ABL2, ADAM17, ADRA2A, ADRA2B, ADRA2C, AKT1, AREG, BCAR1, BCAR3, BRAF, BTC, CPNE3, CRIPTO, CTNNB1, CUL5, DGKQ, EFEMP1, EGF, EGFR, EPGN, ERBB2, ERBB3, ERBB4, EREG,
GAB1, GAREM1, GRB2, GRB7, HBEGF, HDAC6, IQGAP1, KIF16B, MAPK1, MAPK3, MVP, NCK2, NRG1, NRG2, NRG3, PDPK1, PIGR, PIK3C2A, PIK3CA, PLCE1, PLCG1, PTK2, PTK2B, PTK6, PTPN11,
PTPRR, REPS2, SACK1A, SHC1, SHC3, SLC30A10, SOS1, SOX9, SRC, STUB1, TGFA, VIL1

Gene set: ERBB Signaling Pathway (GO:0038127)
